Organism: Candida tropicalis MYA-3404
Source: Gene Ontology annotations
Aspect: molecular function
Evidence codes: IEA electronic annotation

Genes annotated directly (1):
- TRK1 (Trk1p): enables, IEA

Further genes annotated to more specific terms (3):
CTRG_02741, CTRG_02313, GEF2

GO term: chloride transmembrane transporter activity
Enables the transfer of chloride ions from one side of a membrane to the other.
Identifier: GO:0015108
Synonyms: chloride ion transmembrane transporter activity
Parent terms: is a monoatomic anion transmembrane transporter activity
Child terms with annotated genes: chloride channel activity (3)
